GO term: macrophage migration inhibitory factor binding
Species: Gallus gallus
Database: Gene Ontology annotations
Description: Binding to the cytokine, macrophage migration inhibitory factor.
Identifier: GO:0035718
Synonyms: MIF binding
Parent terms: is a cytokine binding
Aspect: molecular function
Evidence codes: IBA biological aspect of ancestor; IEA electronic annotation

Genes annotated directly (2):
- CD74 (CD74 molecule): enables, IBA; IEA
- COPS5 (COP9 signalosome subunit 5): enables, IEA
